Organism: Gallus gallus
Source: Gene Ontology annotations
Aspect: biological process
Evidence codes: IEA electronic annotation

Genes annotated directly: involved in, IEA (15):
FOS TET1 PRDX3 GPR37 SRC PEX13 LRRK2 PEX10 ATM GPR37L1 OGG1 PEX14 FER PEX12 PTPRK

Further genes annotated to more specific terms (39):
- A0A8V0YWF9
- ABL1 (ABL proto-oncogene 1, non-receptor tyrosine kinase)
- ADPRHL2 (ADP-ribosylhydrolase like 2)
- ANKZF1 (ankyrin repeat and zinc finger domain containing 1)
- APOA4 (apolipoprotein A4)
- AQP1 (aquaporin 1)
- CAT (catalase)
- CCS (copper chaperone for superoxide dismutase)
- CYGB (cytoglobin)
- CYP1B1 (cytochrome P450 family 1 subfamily B member 1)
- DFNB59 (deafness, autosomal recessive 59)
- ECT2 (epithelial cell transforming 2)
- FABP1 (fatty acid binding protein 1)
- GBE (globin E)
- MAP3K5 (mitogen-activated protein kinase kinase kinase 5)
- MAPK13 (mitogen-activated protein kinase 13)
- MB (myoglobin)
- NET1 (neuroepithelial cell transforming 1)
- NFE2L2 (nuclear factor, erythroid 2 like 2)
- NOS3 (nitric oxide synthase 3)
- NQO1 (NAD(P)H quinone dehydrogenase 1)
- OSER1 (oxidative stress responsive serine rich 1)
- PARK7 (Parkinsonism associated deglycase)
- PDCD10 (programmed cell death 10)
- PLEKHA1 (pleckstrin homology domain containing A1)
- PPEF2 (protein phosphatase with EF-hand domain 2)
- PPIF (peptidylprolyl isomerase F)
- PRDX1 (peroxiredoxin 1)
- RELA (RELA proto-oncogene, NF-kB subunit)
- SETX (senataxin)
- SIRT1 (sirtuin 1)
- SOD1 (superoxide dismutase 1, soluble)
- SOD2 (superoxide dismutase 2, mitochondrial)
- SOD3 (superoxide dismutase 3, extracellular)
- STK25 (serine/threonine kinase 25)
- SYK (spleen associated tyrosine kinase)
- TNFAIP3 (TNF alpha induced protein 3)
- TRPA1 (transient receptor potential cation channel subfamily A member 1)
- TRPM2 (transient receptor potential cation channel subfamily M member 2)

GO term: cellular response to reactive oxygen species
Any process that results in a change in state or activity of a cell (in terms of movement, secretion, enzyme production, gene expression, etc.) as a result of a reactive oxygen species stimulus. Reactive oxygen species include singlet oxygen, superoxide, and oxygen free radicals.
Identifier: GO:0034614
Synonyms: cellular response to active oxygen species; cellular response to AOS; cellular response to reactive oxidative species; cellular response to reactive oxygen intermediate; cellular response to ROI; cellular response to ROS
Parent terms: is a response to reactive oxygen species; is a cellular response to oxidative stress; is a cellular response to oxygen-containing compound
Child terms with annotated genes: cellular response to hydrogen peroxide (24); cellular response to oxygen radical (13); programmed cell death in response to reactive oxygen species (3)
